# costamere

Organism: Homo sapiens
Source: Harmonizome dataset GO Cellular Component Annotations 2015
Set type: cellular component

Regular periodic sub membranous arrays of vinculin in skeletal and cardiac muscle cells, these arrays link Z-discs to the sarcolemma and are associated with links to extracellular matrix. (Gene Ontology, GO_0043034)

Genes (21):
- ANK2 (ankyrin 2)
- PLEC (plectin)
- KRT19 (keratin 19)
- VCL (vinculin)
- CMYA5 (cardiomyopathy associated 5)
- HOMER1 (homer scaffold protein 1)
- SVIL (supervillin)
- SYNM (synemin)
- PGM5 (phosphoglucomutase 5)
- DAG1 (dystroglycan 1)
- SDC4 (syndecan 4)
- TRPC1 (transient receptor potential cation channel subfamily C member 1)
- DMD (dystrophin)
- FLNC (filamin C)
- FXR1 (FMR1 autosomal homolog 1)
- KRT8 (keratin 8)
- SMPX (small muscle protein X-linked)
- ILK (integrin linked kinase)
- ANK3 (ankyrin 3)
- AHNAK (AHNAK nucleoprotein)
- AHNAK2 (AHNAK nucleoprotein 2)

Link: http://amigo.geneontology.org/amigo/term/GO:0043034
